Organism: Mus musculus
Source: Alliance of Genome Resources curated wild-type expression
Aspect: anatomical structure

Genes expressed here (1):
- Aff1 (AF4/FMR2 family, member 1): (TS28, RNA in situ) PMID:9365243

Further genes annotated to more specific terms (29):
Adcy3, Dll4, Foxf1, Ctnnb1, Mfng, Vsir, Jag1, Tnc, Nusap1, Lfng, Acta2, Ctnna1, Itga4, Zeb1, Adamts15, Axl, Aldh1a3, Fn1, Adgre1, Trpv1, Edn1, Notch3, Mrc1, Plagl1, Mmp17,
Jag2, Gsn, Tgm2, Hnf4g

Structure: alimentary system lamina propria
Identifier: EMAPA:36592
Parent terms: is a lamina propria; part of alimentary system mucosa
Child terms with annotated genes: oral lamina propria (1); esophagus lamina propria (4); stomach lamina propria (2); intestine lamina propria (25)
